# TG(15:0/18:1(9Z)/18:1(9Z))[iso3]

Organism: Homo sapiens
Source: Harmonizome dataset HMDB Metabolites of Enzymes
Set type: metabolite
Association: protein-metabolite associations by manual literature curation
Measurement: association by literature curation

Genes (26):
PNLIPRP3, MOGAT3, P4HB, LIPE, DGAT2, PNPLA4, PNLIPRP2, CEL, APOC2, CES1, PNLIPRP1, LPL, PNPLA2, PNLIP, GPAT3, MGLL, MOGAT1, MOGAT2, PNPLA3, LIPC, LIPG, PLIN4, LIPF, DGAT1, PLB1,
MTTP

Link: http://www.hmdb.ca/metabolites/HMDB11707
